Organism: Homo sapiens
Source: ChEA3 tissue library, hematopoietic
Content: genes co-expressed with the factor in samples of this tissue

Co-expressed genes (300):
PARP6, ZNF875, RBM17P3, RPL21P5, RBM17P2, NODAL, RP11-477G18.2, ETF1P1, TAS2R10, REEP1, TSPAN11, CYP51A1P3, CDK10, C12orf42, BTNL3, LONRF3, TEX14, IQCB2P, PZP2P, ABCA6, LYVE1, RPL7P46, RP11-640N20.8, GIMAP6, LIMCH1,
ADGRL4, ADGRF5, NR5A2, RP11-392C20.1, NHSL3, DUSP15, FZD4, NUP160, WSB1, MTND1P32, IRAK4, GPR107, PGAM3P, TATDN2P1, CDRT15P10, PRICKLE2, BP-2171C21.4, AFAP1L2, SEMA3A, PLSCR4, ROBO4, LMBRD2, TRBV12-2, CCDC179, AGFG2,
RHOU, PSMG4, CEACAM1, SHC2, CYYR1, TACR1, BAG5, KALRN, GRAPL, H2AZP4, ANKRD20A5P, RP11-231N9.1, ATAD2B, GLP1R, FHIP1B, LTB4R, C2CD2, DLC1, SMTN, EPSTI1, NR2F1, SLC18B1, RP11-208G20.3, NRP2, GALNT15,
PADI3, C7, ENY2, RP11-101E5.7, PRR4, SPATA6, ACACB, ADGRF5P2, CTC-308K20.3, AC094019.4, BIVM, GTF2IP1, RPRML, FYRD1, NAPB, SPHK2, CFI, CPE, ANKRD29, RP11-545J16.1, CETN4P, DOCK1, ANO5, GOLGA6L9, OR10J2P,
TMEM121B, RP11-149F8.3, ZNF782, PSPC1P1, RP11-379K17.2, RP11-24B13.2, C1DP5, ESYT3, RP11-709A23.2, RP11-259P15.4, KIF4B, PCDHAC2, TRAV30, CDH9, SDR42E2, SORBS1, PHF11, PMPCB, SLC25A39P1, RP11-652G5.2, PZP, SYBU, CLEC1A, PDE5A, ATG4AP1,
GRK7, H2BP6, KCNC4, HTR1B, RPL31P58, CDKL1, SPARCL1, MTND2P19, SUN1, MAGI3, FMNL2, RPL7P18, LUC7L3, ANKRD53, MMRN2, VAV3, POM121L6P, SEC16B, PKMP3, KASH5, VPS8, INPP5E, KIAA1217, RPS11P5, MACF1,
RP11-536C10.11, CDC14A, USP54, HHATL, KMT5B, NDE1P2, MTND4P14, USP13, RP11-269M20.1, LL0XNC01-16G2.1, MTCYBP21, PIEZO2, FCHO2, SPTBN1, RP11-179H18.5, C12orf71, PDE10A, HSD17B7P1, SERPING1, RP11-252P18.1, NMRK1, SFTPD, B3GALNT1, BLTP3A, FNBP1L,
ANGPTL2, RP11-578F21.10, WDR54, SUGT1P1, PAXBP1, INTS12, LRBA, PDZD8, RP11-180P8.4, NDUFA3P3, EOGT, ADGRB3, PCDHGA9, TMTC3, STON2, CCDC148, DPY19L2P3, RP11-665C16.1, NFIB, LRRC39, BTBD19, FAM227B, MMP16, BUD13P1, CYSLTR2,
PDCD6IPP1, RPL5, DDX3P1, PARGP1, VSNL1, RP11-390P2.2, NPR1, RASGEF1C, RPL3, RSBN1, DSG2, CHRD, MINDY4, ADAM17, RPL35AP3, TCF23, FBXL20, RP11-578F21.13, CNTNAP3B, RP11-26F2.2, KIAA0753, HMGN2P28, MYH10, KIAA1755, RSPH6A,
DDX10P1, MARK3, SET, RPL7L1P1, HUS1B, P2RX7, RP11-613C6.4, METTL21C, RP11-79L9.2, LANCL1, GRIA1, ZBTB37, TRMT61B, BRWD3, AASDH, CTC-232P5.4, AP1B1P1, NLGN2, LEPROTL1, VWCE, AC068724.1, ANKRD13A, PROM1, ANKRD39, RP1-102E24.9,
LNP1, ZNF717, SPATA31H1, TMPRSS13, GFRAL, AC055876.1, FAM86B3P, ZNF365, GDF11, RAB28P5, CALCRL, FAAHP1, CD109, AP000866.1, PTBP2, SOX7, CTD-3035D6.1, TMPRSS11D, AC013286.1, TOMM20L, CBX2, RP11-339B9.1, SYNJ2, PNKP, ZNF160,
RP11-153M7.1, SLCO1B3, DACH1, GREM2, ZNF304, PDCD6IP, METTL15P1, MUM1, CNST, GOLGA8M, PDCD6IPP2, RPL7L1P2, AC005042.2, TRPM4, RPL23, COG4, ZNF709, ANKRD36B, USP31, DHX32, CKMT2, MIDEAS, CARMIL1, LEPROT, TPST1

Transcription factor: ZNF521 (zinc finger protein 521)
